Cell type: Mesenchymal cell, Prostate
Species: Homo sapiens
Database: CellMarker 2.0
Cell Ontology: CL:0008019
Papers: A molecular portrait of epithelial-mesenchymal plasticity in prostate cancer associated with clinical outcome. Oncogene 2019 (PMID 30194451)
Tissue: Prostate
Condition: normal

Marker genes (2):
- ZEB1 (zinc finger E-box binding homeobox 1): experiment (PMID 30194451)
- VIM (vimentin): experiment (PMID 30194451)
